Set: hsa-miR-1976
Species: Homo sapiens
Database: Harmonizome dataset TargetScan Predicted Conserved microRNA Targets
Description: microRNA 1976. microRNAs (miRNAs) are short (20-24 nt) non-coding RNAs that are involved in post-transcriptional regulation of gene expression in multicellular organisms by affecting both the stability and translation of mRNAs. miRNAs are transcribed by RNA polymerase II as part of capped and polyadenylated primary transcripts (pri-miRNAs) that can be either protein-coding or non-coding. The primary transcript is cleaved by the Drosha ribonuclease III enzyme to produce an approximately 70-nt stem-loop precursor miRNA (pre-miRNA), which is further cleaved by the cytoplasmic Dicer ribonuclease to generate the mature miRNA and antisense miRNA star (miRNA*) products. The mature miRNA is incorporated into a RNA-induced silencing complex (RISC), which recognizes target mRNAs through imperfect base pairing with the miRNA and most commonly results in translational inhibition or destabilization of the target mRNA. The RefSeq represents the predicted microRNA stem-loop. [provided by RefSeq, Sep 2009] (NCBI Entrez Gene Database, 100302190)
Link: http://www.targetscan.org/cgi-bin/targetscan/vert_70/targetscan.cgi?mirg=hsa-miR-1976
Set type: microRNA
Association: target gene-microRNA associations predicted using conserved miRNA seed sequences
Measurement: association by computational motif search

Genes (251):
HNRNPA1, CYFIP2, MYCBP, TBC1D8B, KIF14, PRRX1, HMGA2, CENPL, ATP11A, HNRNPA3, PLA2G12B, SPTY2D1, PISD, DES, OTUD1, FAM114A2, C9orf72, ZNF182, STK16, RBFOX2, ATXN1, PPP2R5D, SCML2, PKNOX2, ADGRL2,
SLC13A5, SPSB4, POLR3H, RAB10, LIN28A, WNK1, UBAP2, ILRUN, RNF185, SLC12A4, CUL5, MIDEAS, ADAMTS19, RND3, SH3GLB2, IL36RN, ENG, CDRT4, GADD45B, KCNMB4, PURB, KLHL9, GATA3, SLC25A42, BACE2,
PITPNM2, MAP3K12, C16orf54, ZNF554, MAN1A2, PKP1, UBN2, EMSY, PLAGL2, SMIM13, PJA1, GFOD1, NIPSNAP1, UCK2, GLI3, GNA12, MED1, RNASEH2C, LPP, ATXN7L1, ARL3, TASL, RETREG2, SLC6A1, DCAF10,
SERPINA4, BACH2, SYNPO, DAB2IP, PRPF40A, USP2, KY, PMEPA1, BAG4, TVP23C-CDRT4, TCEANC2, CNTFR, SLC9A1, WDTC1, COL26A1, TWF1, ZNF783, KCNA5, C3orf62, CHRDL1, INO80, CAMK1G, NCOA5, MYOD1, FOXN3,
LINC02898, ZZZ3, MMP19, BAZ1A, XPR1, NWD1, ANKFY1, ATXN7L3, CYB5R5, SNHG28, SPRYD3, IDO2, POU2F2, PCLO, MKLN1, RALGPS2, POLR2J3, DDX6, PEX19, UQCRB, KAT6A, ANKRD28, HYOU1, ZNF229, NAV3,
PARD3B, CYTH4, GID4, IGF1, DPP3, PAX8, SLC17A4, PPP1R9A, PDRG1, NECTIN1, TMEM127, BAALC, LCORL, CBX5, MFAP3L, TTPAL, TYRO3, XPO4, HEPN1, TANC2, CALU, ZC3H7B, USP8, UNC5B, EN2,
MEIS1, NCOR1, FXYD6, AP1S1, FOXJ3, EDARADD, SYP, USP42, SLC45A4, KMT2D, TENM4, HIF1AN, RBM14, HNRNPUL2, LIMD2, CREB5, MDGA1, NR2C2, ZBTB9, DCP2, STAMBP, UBFD1, BMPR2, PPIA, AKT2,
SZRD1, SYT7, GALNT10, LYRM7, ATP6V1C1, SLC30A7, MSI1, GPR155, SKAP2, NDST1, CACUL1, BCORL1, CD164L2, PARVA, MXD4, SP8, PALM2AKAP2, SLC12A5, CCNJ, LRRC8E, PIK3IP1, PRKCA, TBL1X, NKD1, PCARE,
TLN2, MRAP2, CAPN5, OSBPL7, GRIK3, SNTB2, KLHL29, SRGAP1, GFRA1, KCNK3, NACC1, GPR173, NKIRAS2, CYB561, RALGAPA2, MAP3K13, BDH1, GPR12, MGLL, SSPN, FBXL16, EIF5, NALF2, DLGAP4, TMEM184B,
BICDL1, C3orf70, EPB41, HIC2, EFNB1, USP46, NXF1, C22orf46P, KDM2A, MARK2, DMBX1, GRSF1, CYB561D1, RRP15, PDK3, CTC1, KIF21B, TREML2, LGALS8, CACNG2, STAT5B, FMNL3, RAB11FIP3, PTGIS, CALN1,
AQP4
